PPP1R14C (Homo sapiens): relations recorded in curated interaction databases

PPP1R14C interacts with CCDC190 (IntAct/BioGRID) [PMID 30021884]; CNKSR1 (BioGRID) [PMID 34187934]; ESR1 (IntAct/BioGRID) [PMID 28514442]; HMGCS1 (IntAct/BioGRID) [PMID 28514442]; HNRNPH1 (BioGRID) [PMID 26760575]; SAP25 (BioGRID) [PMID 16449650]; SELENOH (BioGRID) [PMID 33961781]; UBL7 (BioGRID) [PMID 22939629]; VPS35 (BioGRID) [PMID 22939629].